Gene set: PMC3890705 F6
Species: Homo sapiens
Database: Enrichr library PFOCR Pathways 2023
Study: PMC3890705
Set type: genes read from a pathway figure of a published paper
Resource: https://pfocr.wikipathways.org/

Genes (9):
- CXCL16 (C-X-C motif chemokine ligand 16)
- HGF (hepatocyte growth factor)
- IGF1 (insulin like growth factor 1)
- IGFBP2 (insulin like growth factor binding protein 2)
- IGFBP7 (insulin like growth factor binding protein 7)
- MMP9 (matrix metallopeptidase 9)
- PF4 (platelet factor 4)
- TIMP1 (TIMP metallopeptidase inhibitor 1)
- VEGFA (vascular endothelial growth factor A)
